# response to amino acid starvation

Organism: Homo sapiens
Source: miEAA, miRPathDB GO Biological process mature

microRNAs (23):
hsa-miR-101-3p, hsa-miR-106a-5p, hsa-miR-106b-5p, hsa-miR-125a-5p, hsa-miR-1288-3p, hsa-miR-133a-3p, hsa-miR-133b, hsa-miR-152-3p, hsa-miR-17-5p, hsa-miR-196b-5p, hsa-miR-199a-5p, hsa-miR-19a-3p, hsa-miR-20a-5p, hsa-miR-20b-5p, hsa-miR-30b-5p, hsa-miR-30c-5p, hsa-miR-34a-5p, hsa-miR-423-3p, hsa-miR-4761-3p, hsa-miR-494-3p, hsa-miR-548e-5p, hsa-miR-639, hsa-miR-9-3p
